microRNA: rno-miR-363-3p
Species: Rattus norvegicus
Database: miRDB v6.0
Method: targets predicted by MirTarget, scored from 50 to 100; a score above 80 is most likely real

Predicted targets, score 80 to 90 (72):
- Pkdcc (protein kinase domain containing, cytoplasmic)
- Bcl2l11 (Bcl2-like 11)
- Gnpda2 (glucosamine-6-phosphate deaminase 2)
- Trak2 (trafficking kinesin protein 2)
- Grp (gastrin releasing peptide)
- Fam20c (FAM20C, golgi associated secretory pathway kinase)
- Polk (DNA polymerase kappa)
- Fkbp1a (FKBP prolyl isomerase 1A)
- Dyrk2 (dual specificity tyrosine phosphorylation regulated kinase 2)
- Tpcn1 (two pore segment channel 1)
- Srpra (SRP receptor subunit alpha)
- Grid2 (glutamate ionotropic receptor delta type subunit 2)
- Sort1 (sortilin 1)
- Gata6 (GATA binding protein 6)
- Rnf180 (ring finger protein 180)
- Tagap (T-cell activation RhoGTPase activating protein)
- Cog3 (component of oligomeric golgi complex 3)
- Hao2 (hydroxyacid oxidase 2)
- Osbpl8 (oxysterol binding protein-like 8)
- Pcmtd1 (protein-L-isoaspartate (D-aspartate) O-methyltransferase domain containing 1)
- Cdk16 (cyclin-dependent kinase 16)
- Adam10 (ADAM metallopeptidase domain 10)
- Ccnjl (cyclin J-like)
- Sim2 (SIM bHLH transcription factor 2)
- Dus2 (dihydrouridine synthase 2)
- Dynlt3 (dynein light chain Tctex-type 3)
- Slc38a2 (solute carrier family 38, member 2)
- Tcf21 (transcription factor 21)
- Insig1 (insulin induced gene 1)
- Dstyk (dual serine/threonine and tyrosine protein kinase)
- Map1b (microtubule-associated protein 1B)
- Plekhb2 (pleckstrin homology domain containing B2)
- Tmem229a (transmembrane protein 229A)
- Aida (axin interactor, dorsalization associated)
- Mapk8 (mitogen-activated protein kinase 8)
- Npc1 (NPC intracellular cholesterol transporter 1)
- Bbs7 (Bardet-Biedl syndrome 7)
- Snap29 (synaptosome associated protein 29)
- Nr1d2 (nuclear receptor subfamily 1, group D, member 2)
- Abhd13 (abhydrolase domain containing 13)
- Klhl29 (kelch-like family member 29)
- Plekha1 (pleckstrin homology domain containing A1)
- Mier3 (MIER family member 3)
- Ppcs (phosphopantothenoylcysteine synthetase)
- Bsdc1 (BSD domain containing 1)
- Wrnip1 (WRN helicase interacting protein 1)
- Gramd2b (GRAM domain containing 2B)
- Nefh (neurofilament heavy chain)
- Rgl1 (ral guanine nucleotide dissociation stimulator like 1)
- Stk39 (serine threonine kinase 39)
- Scaf11 (SR-related CTD-associated factor 11)
- Itga5 (integrin subunit alpha 5)
- Grip2 (glutamate receptor interacting protein 2)
- Ezh2 (enhancer of zeste 2 polycomb repressive complex 2 subunit)
- Lats2 (large tumor suppressor kinase 2)
- Synj1 (synaptojanin 1)
- Slc25a32 (solute carrier family 25 member 32)
- Herc2 (HECT and RLD domain containing E3 ubiquitin protein ligase 2)
- Dusp5 (dual specificity phosphatase 5)
- Spryd4 (SPRY domain containing 4)
- Fzd10 (frizzled class receptor 10)
- Akap10 (A-kinase anchoring protein 10)
- Prkar1b (protein kinase cAMP-dependent type I regulatory subunit beta)
- Col1a2 (collagen type I alpha 2 chain)
- Itga8 (integrin subunit alpha 8)
- Ube2z (ubiquitin-conjugating enzyme E2Z)
- P3h3 (prolyl 3-hydroxylase 3)
- Ddx3x (DEAD-box helicase 3, X-linked)
- Edem1 (ER degradation enhancing alpha-mannosidase like protein 1)
- Itpr1 (inositol 1,4,5-trisphosphate receptor, type 1)
- Glra1 (glycine receptor, alpha 1)
- Rad21 (RAD21 cohesin complex component)

Predicted targets, score 90 to 100 (56):
Gfpt2, Nefm, Bltp1, Tob1, Nox4, Slc12a5, Hps6, Rhpn2, Peak1, Rsbn1, Pip5k1c, Xrn1, Ugp2, Cd69, Rgs17, Itprid2, Aars1, Klhl14, Ttc9, Man2a1, Adamtsl3, Cdca7l, Btg2, Pcolce2, Ptar1,
Ppp1r37, Slc24a3, Dcaf6, Kmt5b, Tent4a, Dnajb9, Cbln4, Fnip1, Bloc1s4, Hnf1b, Pp2d1, Bcl11b, Tfdp2, Armc1, Ptpro, Isca1, Atxn3, Klf4, Arf1, Zfp287, Hivep1, Slc17a6, Tef, Usp28, Lhfpl2,
Gata2, Pnisr, Rbpms2, Cldn11, Tgif1, Usp36
